Set: TRIM39
Species: Homo sapiens
Database: Enrichr library BioPlex 2017
Set type: proteins that physically interact with the named protein or belong to its complex
Resource: http://bioplex.hms.harvard.edu/

Genes (19):
- ZNF621 (zinc finger protein 621)
- ZNF669 (zinc finger protein 669)
- ZNF416 (zinc finger protein 416)
- ZNF556 (zinc finger protein 556)
- ZNF354C (zinc finger protein 354C)
- ZNF707 (zinc finger protein 707)
- ZNF324B (zinc finger protein 324B)
- ZNF311 (zinc finger protein 311)
- ZNF764 (zinc finger protein 764)
- ZNF264 (zinc finger protein 264)
- ZNF214 (zinc finger protein 214)
- ZNF331 (zinc finger protein 331)
- ZNF490 (zinc finger protein 490)
- ZIM2 (zinc finger imprinted 2)
- ZNF562 (zinc finger protein 562)
- ZNF19 (zinc finger protein 19)
- ZNF419 (zinc finger protein 419)
- ZNF223 (zinc finger protein 223)
- ZNF816 (zinc finger protein 816)
